regulation of trans-synaptic signaling by BDNF, modulating synaptic transmission
Gallus gallus, Gene Ontology annotations

Any process that modulates the frequency, rate or extent of trans-synaptic signaling by BDNF, modulating synaptic transmission.

Identifier: GO:0150035
Parent terms: is a modulation of chemical synaptic transmission
Regulates: regulates trans-synaptic signaling by BDNF, modulating synaptic transmission
Aspect: biological process
Evidence codes: IEA electronic annotation

Genes annotated directly (2):
- SLITRK5 (SLIT and NTRK like family member 5): involved in, IEA
- SYT4 (synaptotagmin 4): involved in, IEA
